# Multiple sclerosis relapsing-remitting

Organism: Rattus norvegicus
Source: miEAA, MNDR precursor

microRNAs (21):
rno-mir-223, rno-mir-224, rno-mir-93, rno-mir-132, rno-mir-541, rno-mir-140, rno-mir-369, rno-mir-196c, rno-mir-1, rno-mir-143, rno-mir-21, rno-mir-133a, rno-mir-92b, rno-let-7b, rno-mir-872, rno-mir-146a, rno-mir-127, rno-mir-25, rno-mir-210, rno-mir-146b, rno-mir-199a
